Organism: Homo sapiens
Source: miEAA, NPInter precursor

microRNAs (1):
hsa-mir-448

microRNA set: RP11-133N21.10
